# PMC10103953-media-4.xlsx-down-gene

Organism: Homo sapiens
Source: Enrichr library Rummagene signatures
Set type: gene sets mined from supplementary tables of open-access papers
Resource: https://rummagene.com/

Labelled down (144):
- PKM (pyruvate kinase M1/2)
- LYPD3 (LY6/PLAUR domain containing 3)
- KRT7 (keratin 7)
- KRT6A (keratin 6A)
- POLR2L (RNA polymerase II, I and III subunit L)
- MZT2A (mitotic spindle organizing protein 2A)
- FHL2 (four and a half LIM domains 2)
- PGLS (6-phosphogluconolactonase)
- JPT1 (Jupiter microtubule associated homolog 1)
- MREG (melanoregulin)
- CAST (calpastatin)
- IFITM3 (interferon induced transmembrane protein 3)
- KRT6B (keratin 6B)
- PLOD2 (procollagen-lysine,2-oxoglutarate 5-dioxygenase 2)
- PA2G4 (proliferation-associated 2G4)
- ATP5F1C (ATP synthase F1 subunit gamma)
- MYH9 (myosin heavy chain 9)
- CD59 (CD59 molecule (CD59 blood group))
- RHOC (ras homolog family member C)
- CCND1 (cyclin D1)
- NHERF1 (NHERF family PDZ scaffold protein 1)
- EZR (ezrin)
- PDAP1 (PDGFA associated protein 1)
- PRSS23 (serine protease 23)
- S100A10 (S100 calcium binding protein A10)
- CAPN2 (calpain 2)
- ANXA2P2 (annexin A2 pseudogene 2)
- IQGAP1 (IQ motif containing GTPase activating protein 1)
- COX5B (cytochrome c oxidase subunit 5B)
- IGFBP4 (insulin like growth factor binding protein 4)
- CD9 (CD9 molecule)
- CACYBP (calcyclin binding protein)
- TACSTD2 (tumor associated calcium signal transducer 2)
- LDHA (lactate dehydrogenase A)
- CTSB (cathepsin B)
- ANXA1 (annexin A1)
- FXYD5 (FXYD domain containing ion transport regulator 5)
- ANXA3 (annexin A3)
- FABP5 (fatty acid binding protein 5)
- REEP5 (receptor accessory protein 5)
- IFITM2 (interferon induced transmembrane protein 2)
- MT-ND6 (mitochondrially encoded NADH dehydrogenase 6)
- BMERB1 (bMERB domain containing 1)
- ATP5F1D (ATP synthase F1 subunit delta)
- FKBP4 (FKBP prolyl isomerase 4)
- PMP22 (peripheral myelin protein 22)
- NINJ1 (ninjurin 1)
- S100A9 (S100 calcium binding protein A9)
- PHB1 (prohibitin 1)
- TPM4 (tropomyosin 4)
- MRPS34 (mitochondrial ribosomal protein S34)
- MRPL20 (mitochondrial ribosomal protein L20)
- MARCKSL1 (MARCKS like 1)
- TGM2 (transglutaminase 2)
- ACTN4 (actinin alpha 4)
- HIGD1A (HIG1 hypoxia inducible domain family member 1A)
- KRT19 (keratin 19)
- CCK (cholecystokinin)
- CARHSP1 (calcium regulated heat stable protein 1)
- COXFA4 (cytochrome c oxidase associated subunit FA4)
- SOX9 (SRY-box transcription factor 9)
- CALM1 (calmodulin 1)
- COX6C (cytochrome c oxidase subunit 6C)
- CYB5A (cytochrome b5 type A)
- FOXA1 (forkhead box A1)
- HEBP2 (heme binding protein 2)
- ITPRIPL2 (ITPRIP like 2)
- WFDC2 (WAP four-disulfide core domain 2)
- BRK1 (BRICK1 subunit of SCAR/WAVE actin nucleating complex)
- MT-CO3 (mitochondrially encoded cytochrome c oxidase III)
- ACTB (actin beta)
- TMSB4X (thymosin beta 4 X-linked)
- GAPDH (glyceraldehyde-3-phosphate dehydrogenase)
- S100A16 (S100 calcium binding protein A16)
- COTL1 (coactosin like F-actin binding protein 1)
- PODXL (podocalyxin like)
- DSC2 (desmocollin 2)
- CCN1 (cellular communication network factor 1)
- CAVIN1 (caveolae associated protein 1)
- PERP (p53 apoptosis effector related to PMP22)
- DUSP4 (dual specificity phosphatase 4)
- GOLM1 (golgi membrane protein 1)
- S100A4 (S100 calcium binding protein A4)
- SPINT2 (serine peptidase inhibitor, Kunitz type 2)
- ARPC3 (actin related protein 2/3 complex subunit 3)
- DHRS7 (dehydrogenase/reductase 7)
- CCT7 (chaperonin containing TCP1 subunit 7)
- PGK1 (phosphoglycerate kinase 1)
- CD24 (CD24 molecule)
- WWC1 (WW and C2 domain containing 1)
- MT-ATP6 (mitochondrially encoded ATP synthase 6)
- MZT2B (mitotic spindle organizing protein 2B)
- ZFP36L2 (ZFP36 like 2 zinc finger CCCH-type)
- SYPL1 (synaptophysin like 1)
- CFL1 (cofilin 1)
- GTF3C6 (general transcription factor IIIC subunit 6)
- ANXA11 (annexin A11)
- TSFM (Ts translation elongation factor, mitochondrial)
- ANXA2 (annexin A2)
- C1QBP (complement C1q binding protein)
- TSPO (translocator protein)
- CYB5R3 (cytochrome b5 reductase 3)
- MYOF (myoferlin)
- SLPI (secretory leukocyte peptidase inhibitor)
- AP2M1 (adaptor related protein complex 2 subunit mu 1)
- BCAP29 (B cell receptor associated protein 29)
- LAPTM4B (lysosomal protein transmembrane 4 beta)
- ACTG1 (actin gamma 1)
- VDAC1 (voltage dependent anion channel 1)
- GSTP1 (glutathione S-transferase pi 1)
- PLIN3 (perilipin 3)
- TNFSF10 (TNF superfamily member 10)
- THBS1 (thrombospondin 1)
- ATP5MC3 (ATP synthase membrane subunit c locus 3)
- PRLR (prolactin receptor)
- VAMP8 (vesicle associated membrane protein 8)
- FABP5P3 (fatty acid binding protein 5 pseudogene 3)
- RIN2 (Ras and Rab interactor 2)
- NDUFB10 (NADH:ubiquinone oxidoreductase subunit B10)
- TMSB10 (thymosin beta 10)
- CLIC6 (CLIC family member 6)
- S100A11 (S100 calcium binding protein A11)
- CD81 (CD81 molecule)
- PEBP1 (phosphatidylethanolamine binding protein 1)
- TPM1 (tropomyosin 1)
- PPA1 (inorganic pyrophosphatase 1)
- EEIG1 (estrogen-induced osteoclastogenesis regulator 1)
- CD47 (CD47 molecule)
- PFN1 (profilin 1)
- ITGB6 (integrin subunit beta 6)
- COX5A (cytochrome c oxidase subunit 5A)
- ACTN1 (actinin alpha 1)
- KRT8 (keratin 8)
- KRT15 (keratin 15)
- ITM2B (integral membrane protein 2B)
- AURKAIP1 (aurora kinase A interacting protein 1)
- NDUFB2 (NADH:ubiquinone oxidoreductase subunit B2)
- TPI1 (triosephosphate isomerase 1)
- ARF6 (ARF GTPase 6)
- CALD1 (caldesmon 1)
- KRT6C (keratin 6C)
- F3 (coagulation factor III, tissue factor)
- PTMS (parathymosin)
- KRT16 (keratin 16)

Study: PMC10103953
